# Dermatitis, Atopic

Organism: Homo sapiens
Source: Enrichr library DisGeNET
Set type: genes associated with a disease
Resource: https://www.disgenet.org

Genes (483):
ABCA1, ACTL9, ADAM17, ADM, ADM2, ADRB2, ADSS2, AHR, AKR1C3, ALB, ALDH1A1, ANOS1, ANP32B, ANXA6, APOC1, AQP3, ARHGEF5, ATN1, ATP6V1G2-DDX39B, BCL11B, BCL2, BCL2A1, BCL3, BDNF, BLMH,
BRAF, C3, CA2, CABIN1, CALCA, CAMP, CARD11, CARD14, CASP1, CASP14, CASP3, CASP8, CCDC80, CCDST, CCL11, CCL13, CCL17, CCL18, CCL2, CCL20, CCL22, CCL23, CCL24, CCL26, CCL27,
CCL3, CCL5, CCL7, CCL8, CCR10, CCR2, CCR3, CCR4, CCR5, CCR6, CCR8, CD14, CD1A, CD1C, CD1D, CD27, CD28, CD40, CD48, CD68, CDKN1A, CETN1, CHRNA4, CHST8, CKLF,
CLDN1, CLDN23, CLDN4, CLDN7, CLDN8, CLEC10A, CLEC16A, CLEC7A, CMA1, COL6A5, CRH, CRHR1, CSF2, CST6, CSTA, CTLA4, CTSE, CTSL, CTSV, CUX1, CX3CL1, CX3CR1, CXCL1, CXCL10, CXCL2,
CXCL8, CXCL9, CXCR2, CXCR3, CXCR4, CYMD, CYP1A1, CYP24A1, CYP27A1, CYP27B1, CYSLTR1, DCD, DDX39B, DEFB1, DEFB103A, DEFB103B, DEFB4A, DEFB4B, DNM1L, DNMT1, DOCK8, DPP4, DUSP1, EBI3, EDN1,
EFHC1, EFHD2, EGF, EGFR, ELOVL3, ELOVL6, EMCN, EMSY, ERVK-20, ERVW-1, F2RL1, FAP, FAR2, FCER1A, FCER1G, FCER2, FCGRT, FEV, FLAD1, FLG, FLG2, FLNB, FLT4, FN1, FOS,
FOSB, FOXP3, GATA3, GLB1, GLS, GLYAT, GSTK1, GSTM1, GSTP1, GSTT1, HAVCR1, HAVCR2, HCLS1, HLA-B, HLA-DOA, HLA-DQB1, HMGB1, HMOX1, HNMT, HPGDS, HRH4, HRNR, HSD17B6, HSPA4, HSPA9,
HTR1A, HTR2A, ICAM1, ICOS, IDO1, IFIH1, IFITM2, IFNA1, IFNA13, IFNA2, IFNG, IFNGR1, IFNL1, IFNL3, IGHE, IKZF3, IL10, IL10RA, IL10RB, IL12A, IL12B, IL12RB1, IL12RB2, IL13, IL13RA1,
IL13RA2, IL15, IL16, IL17A, IL17B, IL17C, IL17D, IL18, IL18R1, IL19, IL1A, IL1B, IL1R1, IL1RN, IL2, IL20, IL21, IL21R, IL22, IL23A, IL25, IL2RA, IL2RB, IL31, IL31RA,
IL32, IL33, IL33R, IL37, IL4, IL4R, IL5, IL6, IL6R, IL7, IL9, IL9R, IQGAP1, IRF2, ISG20, ITCH, ITK, IVL, JAK1, JCHAIN, JUN, JUNB, JUND, KCNJ11, KHSRP,
KIDINS220, KIF3A, KITLG, KLK1, KLK5, KLK7, KYNU, LBR, LCE3B, LCE3C, LELP1, LINC00824, LINC01193, LINC02210-CRHR1, LOC102723971, LORICRIN, LRRC32, LTA, MAOB, MAPK8, MARCO, MAS1, MBL2, MBP, MCUB,
MGLL, MGMT, MICE, MIF, MIR125B1, MIR143, MIR146A, MIR155, MIR203A, MIR21, MIR4435-2HG, MIR483, MRC1, MS4A2, MTHFR, MUSK, MYDGF, MYT1L, NAT2, NAT9, NEK9, NELL2, NFKB1, NFKBIA, NFKBIZ,
NGF, NGFR, NHERF1, NLRP1, NLRP3, NOD1, NOD2, NOTCH1, NOTCH2, NPL, NPSR1, NPY, NR0B2, NR1I2, NR3C1, NRP1, NTF4, NTRK1, NTS, NTSR1, NXF1, OAS2, OPRM1, ORAI1, ORM1,
OSM, OVOL1, OXT, PCDH1, PDE3B, PDE7A, PDLIM7, PDZK1, PDZK1IP1, PHF11, PLA2G4D, PLAU, PLAUR, PLCB3, PPARA, PPARG, PPP2R3C, PRKAG2, PRKRA, PRR5L, PSAP, PSEN2, PSIP1, PTGDR, PTGDR2,
PTGDS, PTGS2, PTPN6, PTPRN2, PUS10, QPCT, RAB31, RAD50, RAPSN, RASA1, RASIP1, RBPJ, REL, RELB, RGCC, RIMS2, RNASE2, RNASE3, RNASE7, RNF111, ROS1, RTEL1, RTEL1-TNFRSF6B, S100A11, S100A2,
S100A7, S100A8, S100A9, SARDH, SATB1, SDF4, SEA, SEC14L2, SELE, SELENOS, SELP, SELPLG, SEMA4A, SERPINA13P, SERPINB3, SERPINB4, SETBP1, SHARPIN, SIGLEC7, SIRT1, SIRT1-AS, SLC11A1, SLC3A2, SLC52A1, SLC6A4,
SLCO6A1, SLURP1, SMAD2, SMAD3, SMPD1, SMPD2, SOCS1, SOCS3, SOCS5, SOX9, SP1, SPINK5, SPINK6, SPRR1A, SPRR3, ST2, STAT3, STAT5A, STAT5B, STAT6, TAC1, TACR1, TAP1, TAP2, TBC1D4,
TBCA, TBX21, TBXA2R, TFIP11, TGFB1, TGM1, TGM3, TGM5, TH2LCRR, TIMD4, TIMELESS, TIMP1, TLR1, TLR2, TLR4, TLR5, TLR6, TLR9, TMEM232, TMEM79, TNC, TNF, TNFRSF14, TNFRSF18, TNFRSF1B,
TNFRSF6B, TNFSF13, TNFSF14, TNFSF18, TNFSF8, TNIP1, TNXB, TPI1, TRAF3IP2, TREM1, TRPV3, TSBP1, TSLP, TXNRD1, UBASH3A, UBASH3B, UBD, UGT1A9, USO1, VCAM1, VDR, VEGFA, VIP, VIPR2, VNN1,
VNN2, VNN3P, WAS, XIRP2, XIRP2-AS1, ZC3H12D, ZGLP1, ZNF365
